Fetal Diseases
Homo sapiens, Rat Genome Database disease ontology annotations

Pathophysiological conditions of the FETUS in the UTERUS. Some fetal diseases may be treated with FETAL THERAPIES.

Identifier: DOID:9001984
Synonyms: Embryopathies; Embryopathy; Fetal Disease
Parent terms: is a Congenital, Hereditary, and Neonatal Diseases and Abnormalities; is a Pregnancy Complications
Child terms with annotated genes: fetal alcohol spectrum disorder (46); chorioamnionitis (10); fetal encasement syndrome (1); hemolytic disease of the fetus (81); meconium aspiration syndrome (6); Megaduodenum (8); Fetal Growth Retardation (179); Fetal Macrosomia (11); Fetal Nutrition Disorders (6); Nuchal Cord (8); Fetal Inflammatory Response Syndrome (1); Multiple Pterygium Syndrome, Lethal Type (3); Fetal Hypoxia (7); Pyelectasis (20); Diabetic Embryopathy (1)
Further genes annotated only to more specific terms: 344
Evidence codes: EXP inferred from experiment; ISO sequence orthology

Genes annotated directly (4):
- PRKCB (protein kinase C beta): ISO PMID:15496608
- PRSS8 (serine protease 8): EXP from CTD PMID:22705055
- CHUK (component of inhibitor of nuclear factor kappa B kinase complex): EXP from CTD PMID:10195895
- NOS2 (nitric oxide synthase 2): ISO PMID:19283362
